Organism: Homo sapiens
Source: Harmonizome dataset CCLE Cell Line Gene CNV Profiles
Set type: cell line
Association: gene-cell line associations by copy number variation of gene across cell lines
Measurement: copy number variation by microarray

High copy number (196):
KIAA0232, GLB1L2, PPFIBP2, ICA1L, ELK3, LOC643770, SLC9A7P1, SLC25A3, SNORA53, MED15P9, CCDC74B, ZFTRAF1, APAF1, IKBIP, RTN4RL1, TMPO-AS1, TMPO, FAR2P2, OVCA2, DPH1, MIR132, MIR212, HIC1, TUBA3E, MZT2B,
SMPD4, VMA22, IMP4, PTPN18, MAGEA8, POTEF, MIR22, MIR22HG, TLCD2, SMG6, SCARF1, PRPF8, RILP, MYO1C, SERPINF1, SERPINF2, WDR81, SLC43A2, SMYD4, CRK, MIR100, MIRLET7A2, YWHAE, USP25, BLID,
POLR1E, PITPNA-AS1, PITPNA, INPP5K, MIR125B1, MIR100HG, RPA1, FBXO10, AACS, FAR2P1, DHX37, RFLNA, PRR32, DCAF12L1, SNX29P2, UBC, MIR5188, BRI3BP, DCAF12L2, SCARB1, ZNF664-RFLNA, TRIM49, SPDYC, CAPN1, NCOR2,
SLC22A20P, RELA, MIR4489, MIR548AI, HCN2, POLRMT, RNF126, FGF22, BSG, MIR4690, SIPA1, GPX4, SBNO2, ARHGAP45, POLR2E, TEX12, BCO2, IL18, TIMM8B, SDHD, SLC25A45, STK11, TIGD3, GZMM, CDC34,
DPF2, PCNX3, CDC42EP2, PRSS57, FSTL3, PIH1D2, DLAT, HTRA3, CNN2, C2CD4C, FDXACB1, MIR4796, CFAP68, AFAP1-AS1, AFAP1, NKAPD1, CRYAB, C11orf52, DIXDC1, HSPB2, HSPB2-C11orf52, PSAPL1, MISP, SHC2, TMEM259,
GRIN3B, PALM, FDX1, MIR4798, SH3TC1, GPR78, RNASEH2C, KAT5, ACOX3, WDR18, TRMT44, ABCA7, POLA2, FRMD8, LOC650293, HMX1, ABLIM2, FLJ36777, GRPEL1, CFAP184, TADA2B, LOC100129931, MIR4454, ARHGAP20, MIR4745,
LRRC59, MIR3187, PLPPR3, PTBP1, TBC1D14, CPZ, OVOL1, PLPP2, SNX32, NEAT1, MIR34B, MIR34C, BTG4, KBTBD3, AASDHPPT, MIR4274, ELANE, CFD, PRTN3, AZU1, MAP3K11, ZNRD2-DT, ZNRD2, FAM89B, ARID3A,
MRPL27, EME1, AP5B1, POU2AF2, MIER2, TPGS1, MIR612, CIMAP1D, ALG9, LOC284080, LOC100132078, MADCAM1, MSANTD4, KISS1R, LAYN, HOATZ, PPP2R1B, KCNK7, EHBP1L1, XYLT2, ZC3H12C

Low copy number (146):
- FBXO43 (F-box protein 43)
- SPANXB1 (SPANX family member B1)
- SOX3 (SRY-box transcription factor 3)
- UBE2NL (ubiquitin conjugating enzyme E2 N like (gene/pseudogene))
- SRD5A1P1 (steroid 5 alpha-reductase 1 pseudogene 1)
- LINC00632 (long independently transcribed non-coding RNA 632)
- SLITRK4 (SLIT and NTRK like family member 4)
- POLR2K (RNA polymerase II, I and III subunit K)
- CDR1 (cerebellar degeneration related 1)
- MAGEC2 (MAGE family member C2)
- SLITRK2 (SLIT and NTRK like family member 2)
- FGF13-AS1 (FGF13 antisense RNA 1)
- MIR505 (microRNA 505)
- ACER2 (alkaline ceramidase 2)
- MIR504 (microRNA 504)
- RGS22 (regulator of G protein signaling 22)
- CXorf66 (chromosome X open reading frame 66)
- LOC284395
- CT62 (cancer/testis associated 62)
- LOC100507346 (uncharacterized LOC100507346)
- TYW1B (tRNA-yW synthesizing protein 1 homolog B)
- EPRS1 (glutamyl-prolyl-tRNA synthetase 1)
- XRRA1 (X-ray radiation resistance associated 1)
- MIR890 (microRNA 890)
- MIR892A (microRNA 892a)
- MIR892B (microRNA 892b)
- MIR891A (microRNA 891a)
- CDK6 (cyclin dependent kinase 6)
- MIR891B (microRNA 891b)
- PRMT2 (protein arginine methyltransferase 2)
- MAGEC3 (MAGE family member C3)
- MIR320D2 (microRNA 320d-2)
- SPANXC (SPANX family member C)
- LDOC1 (LDOC1 regulator of NFKB signaling)
- SPANXD (SPANX family member D)
- SPAG1 (sperm associated antigen 1)
- MIR888 (microRNA 888)
- SPANXN4 (SPANX family member N4)
- SCARNA16 (small Cajal body-specific RNA 16)
- SNHG20 (small nucleolar RNA host gene 20)
- MAN1A1 (mannosidase alpha class 1A member 1)
- BBS9 (Bardet-Biedl syndrome 9)
- PHF14 (PHD finger protein 14)
- RNU5F-1 (RNA, U5F small nuclear 1)
- MAGEC1 (MAGE family member C1)
- SPANXN2 (SPANX family member N2)
- SPANXN1 (SPANX family member N1)
- MCF2 (MCF.2 cell line derived transforming sequence)
- CAPN14 (calpain 14)
- PTCH1 (patched 1)
- ZNF679 (zinc finger protein 679)
- COL19A1 (collagen type XIX alpha 1 chain)
- MET (MET proto-oncogene, receptor tyrosine kinase)
- LOC648987
- PHACTR1 (phosphatase and actin regulator 1)
- F9 (coagulation factor IX)
- SPANXN3 (SPANX family member N3)
- GSTO2 (glutathione S-transferase omega 2)
- ATP11C (ATPase phospholipid transporting 11C (ATP11C blood group))
- SPANXA2-OT1 (SPANXA2 overlapping transcript 1)
- PTPRT (protein tyrosine phosphatase receptor type T)
- PPP1R2B (PPP1R2 family member B)
- SEC14L1 (SEC14 like lipid binding 1)
- PRIM2 (DNA primase subunit 2)
- SLC24A2 (solute carrier family 24 member 2)
- RNF145 (ring finger protein 145)
- LOC285629
- UBLCP1 (ubiquitin like domain containing CTD phosphatase 1)
- STX19 (syntaxin 19)
- LSM11 (LSM11, U7 small nuclear RNA associated)
- THG1L (tRNA-histidine guanylyltransferase 1 like)
- C5orf52 (chromosome 5 open reading frame 52)
- CLINT1 (clathrin interactor 1)
- LMTK2 (lemur tail kinase 2)
- SLU7 (spliceosome associated SLU7)
- MIR3142 (microRNA 3142)
- C1QTNF2 (C1q and TNF related 2)
- ZBED8 (zinc finger BED-type containing 8)
- PTTG1 (PTTG1 regulator of sister chromatid separation, securin)
- MIR146A (microRNA 146a)
- ADRA1B (adrenoceptor alpha 1B)
- FABP6 (fatty acid binding protein 6)
- CCZ1B (CCZ1B vacuolar protein trafficking and biogenesis associated)
- HAVCR1 (hepatitis A virus cellular receptor 1)
- HAVCR2 (hepatitis A virus cellular receptor 2)
- TIMD4 (T cell immunoglobulin and mucin domain containing 4)
- GARIN3 (golgi associated RAB2 interactor family member 3)
- MED7 (mediator complex subunit 7)
- LOC285626
- IL12B (interleukin 12B)
- CHRNA7 (cholinergic receptor nicotinic alpha 7 subunit)
- SOX30 (SRY-box transcription factor 30)
- CCNJL (cyclin J like)
- TTC1 (tetratricopeptide repeat domain 1)
- NALF1 (NALCN channel auxiliary factor 1)
- NIPAL4 (NIPA like domain containing 4)
- FNDC9 (fibronectin type III domain containing 9)
- GABRA6 (gamma-aminobutyric acid type A receptor subunit alpha6)
- ARL13B (ARF like GTPase 13B)
- ADAMTS19 (ADAM metallopeptidase with thrombospondin type 1 motif 19)
- PWWP2A (PWWP domain containing 2A)
- ITK (IL2 inducible T cell kinase)
- CCNG1 (cyclin G1)
- NUDCD2 (NudC domain containing 2)
- FGF13 (fibroblast growth factor 13)
- GABRB2 (gamma-aminobutyric acid type A receptor subunit beta2)
- LOC285627
- CYFIP2 (cytoplasmic FMR1 interacting protein 2)
- HMMR (hyaluronan mediated motility receptor)
- SGCD (sarcoglycan delta)
- MAT2B (methionine adenosyltransferase 2 non-catalytic beta subunit)
- ATP10B (ATPase phospholipid transporting 10B (putative))
- GABRA1 (gamma-aminobutyric acid type A receptor subunit alpha1)
- ADAM19 (ADAM metallopeptidase domain 19)
- GABRG2 (gamma-aminobutyric acid type A receptor subunit gamma2)
- MIR5583-1 (microRNA 5583-1)
- MIR5583-2 (microRNA 5583-2)
- OR11H2 (olfactory receptor family 11 subfamily H member 2)
- ZNF286A (zinc finger protein 286A)
- FAM74A4 (family with sequence similarity 74 member A4)
- SUCLG2 (succinate-CoA ligase GDP-forming subunit beta)
- EBF1 (EBF transcription factor 1)
- OR4K1 (olfactory receptor family 4 subfamily K member 1)
- RMND5A (required for meiotic nuclear division 5 homolog A)
- RNF103-CHMP3 (RNF103-CHMP3 readthrough)
- LAMB4 (laminin subunit beta 4)
- OR4M1 (olfactory receptor family 4 subfamily M member 1)
- CYP2A7 (cytochrome P450 family 2 subfamily A member 7)
- JAK1 (Janus kinase 1)
- OR4K2 (olfactory receptor family 4 subfamily K member 2)
- OR4K5 (olfactory receptor family 4 subfamily K member 5)
- OR4Q3 (olfactory receptor family 4 subfamily Q member 3)
- MIR4473 (microRNA 4473)
- ICOS (inducible T cell costimulator)
- TPH2 (tryptophan hydroxylase 2)
- RPL13AP17 (ribosomal protein L13a pseudogene 17)
- IFNA7 (interferon alpha 7)
- IFNA10 (interferon alpha 10)
- ADAMTS17 (ADAM metallopeptidase with thrombospondin type 1 motif 17)
- POTEG (POTE ankyrin domain family member G)
- CYP2A6 (cytochrome P450 family 2 subfamily A member 6)
- PRCP (prolylcarboxypeptidase)
- FGF7P3 (fibroblast growth factor 7 pseudogene 3)
- MIR4474 (microRNA 4474)
- LINC02249 (long independently transcribed non-coding RNA 2249)
- OR4N2 (olfactory receptor family 4 subfamily N member 2)

Set: AM38
